Organism: Schizosaccharomyces pombe
Source: PomBase single-locus phenotype annotations

Genes whose perturbation gives this phenotype (1):
- ade10: ade10-20 (unknown, Not assayed or wild type, Enzyme assay data) PMID:24186301; ade10-11 (unknown, Not assayed or wild type, Enzyme assay data) PMID:24186301; ade10-6 (unknown, Not assayed or wild type, Enzyme assay data) PMID:24186301; 9 more

Phenotype: abolished IMP cyclohydrolase activity
A molecular function phenotype in which IMP cyclohydrolase activity is absent.
Identifier: FYPO:0003310
Synonyms: IMP cyclohydrolase activity abolished
Parent terms: is a abolished catalytic activity; is a abnormal IMP cyclohydrolase activity
